Susceptibility to respiratory infections associated with CD8alpha chain mutation ORPHA:169085
Homo sapiens, Enrichr library Orphanet Augmented 2021

Set type: genes associated with a disease
Resource: http://www.orphadata.org/

Genes (101):
- CD40LG (CD40 ligand)
- THEMIS (thymocyte selection associated)
- UBASH3A (ubiquitin associated and SH3 domain containing A)
- CD7 (CD7 molecule)
- PRF1 (perforin 1)
- CD3G (CD3 gamma subunit of T-cell receptor complex)
- TRBV19 (T cell receptor beta variable 19)
- KLRK1 (killer cell lectin like receptor K1)
- IL18RAP (interleukin 18 receptor accessory protein)
- ZAP70 (zeta chain of T cell receptor associated protein kinase 70)
- TRAC (T cell receptor alpha constant)
- CXCR3 (C-X-C motif chemokine receptor 3)
- CD28 (CD28 molecule)
- XCL2 (X-C motif chemokine ligand 2)
- TRAV23DV6 (T cell receptor alpha variable 23/delta variable 6)
- CD3E (CD3 epsilon subunit of T-cell receptor complex)
- TRAV19 (T cell receptor alpha variable 19)
- GZMA (granzyme A)
- TRBV15 (T cell receptor beta variable 15)
- GPR171 (G protein-coupled receptor 171)
- FGFBP2 (fibroblast growth factor binding protein 2)
- TRBV27 (T cell receptor beta variable 27)
- TRGV2 (T cell receptor gamma variable 2)
- TRAV3 (T cell receptor alpha variable 3)
- ICOS (inducible T cell costimulator)
- TRDC (T cell receptor delta constant)
- CD5 (CD5 molecule)
- CD96 (CD96 molecule)
- FASLG (Fas ligand)
- CCR2 (C-C motif chemokine receptor 2)
- CD3D (CD3 delta subunit of T-cell receptor complex)
- TRGV10 (T cell receptor gamma variable 10 (non-functional))
- TRAV20 (T cell receptor alpha variable 20)
- JAML (junction adhesion molecule like)
- TRBV2 (T cell receptor beta variable 2)
- TRAT1 (T cell receptor associated transmembrane adaptor 1)
- CTLA4 (cytotoxic T-lymphocyte associated protein 4)
- CTSW (cathepsin W)
- CD8B (CD8 subunit beta)
- IL2RB (interleukin 2 receptor subunit beta)
- TAGAP (T cell activation RhoGTPase activating protein)
- KIR3DL1 (killer cell immunoglobulin like receptor, three Ig domains and long cytoplasmic tail 1)
- TRBC2 (T cell receptor beta constant 2)
- TRAV14DV4 (T cell receptor alpha variable 14/delta variable 4)
- GBP5 (guanylate binding protein 5)
- P2RY10 (P2Y receptor family member 10)
- GZMK (granzyme K)
- SH2D1A (SH2 domain containing 1A)
- GNLY (granulysin)
- TRGC1 (T cell receptor gamma constant 1)
- TRAV2 (T cell receptor alpha variable 2)
- TRAV4 (T cell receptor alpha variable 4)
- SELL (selectin L)
- SCML4 (Scm polycomb group protein like 4)
- FCRL3 (Fc receptor like 3)
- CD8A (CD8 subunit alpha)
- AOAH (acyloxyacyl hydrolase)
- CCR5 (C-C motif chemokine receptor 5)
- TIGIT (T cell immunoreceptor with Ig and ITIM domains)
- GZMM (granzyme M)
- CD6 (CD6 molecule)
- GIMAP4 (GTPase, IMAP family member 4)
- TBX21 (T-box transcription factor 21)
- EOMES (eomesodermin)
- NKG7 (natural killer cell granule protein 7)
- TRGC2 (T cell receptor gamma constant 2)
- TNFSF8 (TNF superfamily member 8)
- KLRC4 (killer cell lectin like receptor C4)
- FCRL6 (Fc receptor like 6)
- DTHD1 (death domain containing 1)
- ZNF683 (zinc finger protein 683)
- PTGDR (prostaglandin D2 receptor)
- KIR3DL2 (killer cell immunoglobulin like receptor, three Ig domains and long cytoplasmic tail 2)
- TRAV21 (T cell receptor alpha variable 21)
- GIMAP7 (GTPase, IMAP family member 7)
- TRBV9 (T cell receptor beta variable 9)
- GZMB (granzyme B)
- PTPRCAP (protein tyrosine phosphatase receptor type C associated protein)
- TRAV25 (T cell receptor alpha variable 25)
- FCGR3A (Fc gamma receptor IIIa)
- ZNF831 (zinc finger protein 831)
- LTB (lymphotoxin beta)
- PYHIN1 (pyrin and HIN domain family member 1)
- GIMAP5 (GTPase, IMAP family member 5)
- CST7 (cystatin F)
- TRAV17 (T cell receptor alpha variable 17)
- KLRB1 (killer cell lectin like receptor B1)
- TRAV29DV5 (T cell receptor alpha variable 29/delta variable 5)
- TRAV5 (T cell receptor alpha variable 5)
- TRBC1 (T cell receptor beta constant 1)
- TRDV1 (T cell receptor delta variable 1)
- NCR3 (natural cytotoxicity triggering receptor 3)
- KLRF1 (killer cell lectin like receptor F1)
- SKAP1 (src kinase associated phosphoprotein 1)
- CD247 (CD247 molecule)
- SIRPG (signal regulatory protein gamma)
- GZMH (granzyme H)
- ITK (IL2 inducible T cell kinase)
- TRBV18 (T cell receptor beta variable 18)
- CD2 (CD2 molecule)
- LCK (LCK proto-oncogene, Src family tyrosine kinase)
